GOBP_PROLACTIN_SIGNALING_PATHWAY
Mus musculus, MSigDB 2026.2.Mm, GO biological process

prolactin signaling pathway

Exact source: GO:0038161

Members (5):
Prl, Prlr, Rela, Crebrf, Il23r
